Kinase: RYK (receptor like tyrosine kinase)
Organism: Homo sapiens
Source: KEA3, prePPI library
Content: binding partners predicted by PrePPI

Interacting proteins (562):
HIPK2, SIK3, MAP4K3, CSNK1G2, CTR9, NEDD4, PAK1, TSC1, GUCY2D, HBP1, CNNM3, SENP2, IRAK3, RBL2, SUMO2, OSTF1, RIPK1, NAB2, VAV3, NUP93, ALX1, LHX4, TRAP1, CELSR3, TLK2,
CSNK2A2, HMGB1, CELF1, MASTL, L1CAM, IKBKB, PTPN11, LCK, RXRA, SMAD4, TMED10, ERBB2, TRIB2, CAMK2G, BAIAP2, NOTCH1, AKT3, ADGRA3, NRP2, ITM2C, YWHAZ, CDC42BPA, CDC42, AXL, PAK3,
AEBP1, BMX, HCK, HMGXB4, CLK3, ZEB2, USP33, NR2F6, STK11, AURKA, SMURF1, PCDH7, AAK1, STK25, CAMKK2, TRIB3, NRBP1, IGF1R, SUCO, TGFBR2, EP300, CTNNA2, FYN, BMP4, AR,
ERBB4, RYK, CELSR1, NEBL, MOS, TNK1, BMPR2, ABL1, SIAH1, ROCK2, RASA1, PCDH9, NEK6, NOMO3, FES, CSNK1G1, GRK1, MAP4K4, STK26, OPA1, PLEKHA1, PXK, CSNK1A1, ACVR2A, MEN1,
RNF6, RHOA, REST, MAPK14, SP1, UHMK1, RPS6KC1, FGFR2, PRKCQ, CLK2, PTPRS, EPHA1, CDK2, MAPK3, DDR2, EPB41L5, NEK4, CSK, TAX1BP3, NEK1, CDK11B, CAMK1D, MAP2K7, EPHA10, CDK10,
RIPK2, SUMO1, WASF1, CLK4, EIF2AK3, PHKG2, MAPK6, PRKDC, SS18, ST13, MAP3K7, PTPRG, NAB1, STK4, KDM6B, PYGO2, CSNK1E, FKBP1A, AKT1, RAF1, PDIK1L, BMP2K, CDK1, STAT3, CCNB1,
ROCK1, KALRN, SH3RF1, ROR2, MBP, PKDCC, IRAK1, YES1, BMPR1B, SMAD1, INPPL1, APLP2, DCLK1, JAK1, CHUK, FZD8, MAP3K20, EPHB2, ATP1B1, NEK3, PTK7, TLE1, ADNP, PDGFRA, MARK3,
PRKCH, URI1, NPHP1, SH2B1, LMTK3, STAT1, VPS35, SYK, PLXNA3, UNCX, RPS6KB1, CDK12, CDH2, PARP1, FLT4, FKBP4, LRRK2, TAOK2, SRMS, PRKACB, BRAF, MAP3K4, RAC1, NUMB, GLI3,
RAD23B, DSG2, SMAD2, STK17B, CDC37, RARG, EPHB3, LAMB2, PRKD3, MET, TIE1, CD276, NTRK2, PPP2CA, NPEPPS, TRAF6, CCNY, CDKL1, PRKACA, PRKAA1, TP53, RPS6KA3, CFTR, KMT2E, SCYL2,
MCC, CAP1, SCYL3, TYK2, MERTK, CTNNA1, CTNND1, CDK9, CDK5R1, TRIM28, KDR, STK32B, WNT1, IRAK4, APP, RTN4, GSK3A, SHMT2, MAPK8, PLK2, ITM2B, ARAF, WASF3, MAP3K13, ABI2,
SRPK1, CSNK2A3, FRK, STK38, HOXB2, YWHAH, MAP3K12, CSNK1A1L, CSNK2A1, PDPK1, ACVR1B, DNMBP, CRK, NXF1, NLK, YWHAE, ADGRA2, FBLIM1, TBCK, TNK2, GOLGA4, HIPK3, EIF2AK4, APC, HNRNPA2B1,
MESD, LIMA1, EPHA7, FAT3, GSK3B, ACVR1C, NR2F2, CNNM2, ROR1, DAG1, EZR, JAK2, SGK3, AJUBA, WEE1, MAP3K10, EPHA5, CDK7, MAP4K5, DVL1, MICA, STRN, MARK1, DCHS1, COPB1,
CDH11, EPHA4, CEACAM21, HDAC1, LIMK2, RARA, CDHR1, PCNA, PRKCE, TBK1, IL6ST, MAPKAPK3, TNIK, PRKACG, CDK17, BTK, GRK6, EPHA8, DAB2, PAICS, THRA, EPHA6, NTRK1, RPS6KB2, RBL1,
OSGEP, STK3, EPHB1, MAP2K2, MAP2K1, ZAP70, FARP2, TXK, CCND1, MAP2K5, HOXC8, CSNK2B, TOP2B, PLK4, GRB2, DAPK3, VIM, RPL24, PTK6, CCNG1, MAPKAPK5, TBL1XR1, BMP2, YWHAG, SOX9,
RHOT2, FER, PTPRF, WNT3A, FGR, LATS1, CSF1R, TTC8, PRKX, GRK2, FREM2, FLT1, POMK, FERMT2, UBC, PIK3CA, MAPKAPK2, JAK3, BPNT2, MATK, PRKCI, ZBTB33, DYRK1A, PARD3, CELSR2,
FZD5, WASF2, STRADB, AIFM1, PSEN1, NPM1, LIMK1, ATXN10, DDR1, ELAVL1, FGFR3, ACTB, RB1, TIMM50, EPHA3, TMEM59, SLK, CCNA2, CHEK1, ALK, YWHAQ, AGK, CDK14, LMTK2, DSC3,
VDR, STK24, PCDH20, PDGFRB, CYFIP1, CREB1, CDC42BPB, PTK2, MELK, CREB3L2, PIK3R4, FBXW11, ROS1, SOCS5, SHE, MOV10, PDLIM5, CHEK2, VAV2, SHROOM3, CTNNB1, BAIAP2L1, CILK1, PCDHGA11, CDK13,
TFRC, PRKCB, SRPK2, CAMK2D, FGFR1, VCP, CDK8, WNT5A, DOCK7, MARK2, CUL3, CDK4, MAP3K1, HSPA4, PRKCD, CDK6, DAPK2, BTRC, HSP90AB1, BLK, PAFAH1B1, GBX2, VCL, ULK1, SIX4,
NR2E3, PTEN, FN1, MAPRE1, CD2AP, NHERF1, SPTA1, LYN, SMAD3, AKTIP, TCF7L2, LAMB1, CDK5, EPHB4, TRAPPC4, TGFBR1, ACVR2B, NCKAP1, DIPK1A, STK35, MAP3K5, ACVR1, KIT, NCK2, ABI1,
CAV1, SHC1, FAT4, RET, HSPA8, TEC, BMPR1A, RBFOX2, SGK2, PRKRA, PRKD1, CDK16, EPHA2, MAP3K3, GRK5, MAPK8IP3, PYGO1, PKN1, PRP4K, MAPK1, CAMK2A, MAP3K9, PAK2, MAP3K2, LATS2,
VPS26A, CASK, DVL3, BMP1, ATM, NUAK1, SRC, PRKAA2, TLK1, PRKG1, MYCBP2, CSNK1G3, OXSR1, FRS2, DENND4C, NTRK3, MAP3K11, SIK2, PIAS2, PRKCA, PGR, ITK, CSNK1D, ILK, DYRK2,
MAP2K4, DSC2, TEK, CRKL, TAOK1, PPP1R2, ESR1, DVL2, TTBK2, MAPK9, STK38L, PKN2, PLS3, ERBB3, ULK2, NPTN, DYNC1H1, CAMK1, PTK2B, FGFR4, NCK1, RIOK3, PTPRM, FAT1, PPM1A,
EGFR, GRB10, STK32C, ABL2, NEK7, PLK1, RPS6KA4, DAPK1, NCR3LG1, TOR1AIP1, TIAM1, MIB1
